Organism: Canis lupus familiaris
Source: Gene Ontology annotations
Aspect: biological process
Evidence codes: IEA electronic annotation

Genes annotated directly (1):
- TLR1 (toll like receptor 1): involved in, IEA

Further genes annotated to more specific terms (2):
- CD36 (CD36 molecule)
- TLR2 (toll like receptor 2)

GO term: cellular response to bacterial lipopeptide
Any process that results in a change in state or activity of a cell (in terms of movement, secretion, enzyme production, gene expression, etc.) as a result of a bacterial lipopeptide stimulus.
Identifier: GO:0071221
Parent terms: is a response to bacterial lipopeptide; is a cellular response to bacterial lipoprotein
Child terms with annotated genes: cellular response to diacyl bacterial lipopeptide (2); cellular response to triacyl bacterial lipopeptide (2)
